GO term: endoplasmic reticulum tubular network membrane organization
Species: Macaca mulatta
Database: Gene Ontology annotations
Description: A process that is carried out at the cellular level which results in the assembly, arrangement of constituent parts, or disassembly of the endoplasmic reticulum (ER) tubular network membrane.
Identifier: GO:1990809
Parent terms: is a endoplasmic reticulum tubular network organization; is a endoplasmic reticulum membrane organization
Aspect: biological process
Evidence codes: IBA biological aspect of ancestor; IEA electronic annotation

Genes annotated directly (4):
- ATL2 (atlastin GTPase 2): involved in, IEA
- ATL3 (atlastin GTPase 3): involved in, IEA
- RTN4 (reticulon 4): involved in, IBA; IEA
- ATL1 (atlastin GTPase 1): involved in, IEA

Genes annotated directly: involved in, IBA (6):
RTN3, TMEM33, A0A5F8AQM4, LOC713332, RTN1, RTN2
